# positive regulation of G protein-coupled receptor internalization

Organism: Mus musculus
Source: Gene Ontology annotations
Aspect: biological process
Evidence codes: IDA direct assay; IEA electronic annotation; ISO sequence orthology

Any process that activates or increases the frequency, rate or extent of G protein-coupled receptor internalization.

Genes annotated directly (4):
- Apela (apelin receptor early endogenous ligand): involved in, ISO
- Apln (apelin): involved in, IDA PMID:11359874; ISO; IEA
- Aplnr (apelin receptor): involved in, IEA; ISO
- App (amyloid beta precursor protein): involved in, ISO

Identifier: GO:1904022
Synonyms: positive regulation of G-protein coupled receptor internalization; up regulation of G-protein coupled receptor internalization; up-regulation of G-protein coupled receptor internalization; upregulation of G-protein coupled receptor internalization
Parent terms: is a positive regulation of receptor internalization; is a regulation of G protein-coupled receptor internalization
Regulates: positively regulates G protein-coupled receptor internalization
